PMC6824562-pone.0224148.s009.xlsx-LNCaP UP-GeneNames
Homo sapiens, Enrichr library Rummagene signatures

Study: PMC6824562
Set type: gene sets mined from supplementary tables of open-access papers
Resource: https://rummagene.com/

Labelled up (103):
SRRT, ARVCF, RSRC2, EEF1B2, ZC3HAV1, YTHDC1, BRD3, FOXK2, U2AF2, SKIC2, GBF1, NUMA1, PIEZO1, HSP90AA1, SNTB2, CARHSP1, BCLAF1, FIP1L1, H1-10, LSR, HTATSF1, PCM1, AHCTF1, MAX, AKT1S1,
PTMA, LSM14A, CNOT12, ZKSCAN1, KTN1, DDX10, NUFIP2, LIMCH1, VAMP4, TRA2B, EIF4G1, ZNF185, TLE3, SIPA1L1, DDB2, HIRIP3, SRRM1, HUWE1, HSP90AA4P, ACLY, HDGF, MARCKSL1, ZNF768, CTR9, TJP1,
PKP3, NAF1, AKAP17A, RBM10, LMO7, SSB, DKC1, TAGLN2, AKAP17BP, ACIN1, NPM1, MAP4, DSTN, IRF2BP2, ABCF1, HSPH1, SRRM2, MAP1B, LIG1, TRIM28, TRAFD1, PPIG, RNPEP, SCAF1, FKBP15,
HNRNPD, FOXK1, THRAP3, ZFYVE19, DAP, NUCKS1, USP24, PDS5B, NOP56, PRP4K, IRF2BPL, CCNY, SEPTIN9, DIDO1, PAXX, ABCC4, JPT1, ARHGEF26, BAZ1B, DPM1, CFL1, DDX24, PAK2, CTNNA1, TRA2A,
POP1, PARN, NOP58
